# Tceb1 (elongin C)

Organism: Mus musculus
Source: RegNetwork

Targets (50):
- Egln1 (egl-9 family hypoxia-inducible factor 1)
- Ncbp1 (nuclear cap binding protein subunit 1)
- Socs1 (suppressor of cytokine signaling 1)
- Ube2d1 (ubiquitin-conjugating enzyme E2D 1)
- Ercc2 (excision repair cross-complementing rodent repair deficiency, complementation group 2)
- Vbp1 (von Hippel-Lindau binding protein 1)
- Gtf2f1 (general transcription factor IIF, polypeptide 1)
- Nelfb (negative elongation factor complex member B)
- Polr2h (polymerase (RNA) II (DNA directed) polypeptide H)
- Ccnt1 (cyclin T1)
- Egln3 (egl-9 family hypoxia-inducible factor 3)
- Polr2g (polymerase (RNA) II (DNA directed) polypeptide G)
- Eloa (elongin A)
- Polr2j (polymerase (RNA) II (DNA directed) polypeptide J)
- Polr2d (polymerase (RNA) II (DNA directed) polypeptide D)
- Ell (elongation factor RNA polymerase II)
- Polr2b (polymerase (RNA) II (DNA directed) polypeptide B)
- Gtf2h3 (general transcription factor IIH, polypeptide 3)
- Cdk7 (cyclin dependent kinase 7)
- Gtf2f2 (general transcription factor IIF, polypeptide 2)
- Supt5 (suppressor of Ty 5, DSIF elongation factor subunit)
- Mnat1 (menage a trois 1)
- Supt4a (SPT4A, DSIF elongation factor subunit)
- Epas1 (endothelial PAS domain protein 1)
- Rara (retinoic acid receptor, alpha)
- Ncbp2 (nuclear cap binding protein subunit 2)
- Hif1a (hypoxia inducible factor 1, alpha subunit)
- Polr2f (polymerase (RNA) II (DNA directed) polypeptide F)
- Socs3 (suppressor of cytokine signaling 3)
- Vhl (von Hippel-Lindau tumor suppressor)
- Ccnh (cyclin H)
- Polr2k (polymerase (RNA) II (DNA directed) polypeptide K)
- Rack1 (receptor for activated C kinase 1)
- Tmf1 (TATA element modulatory factor 1)
- Nrbp1 (nuclear receptor binding protein 1)
- Socs2 (suppressor of cytokine signaling 2)
- Ctdp1 (CTD phosphatase subunit 1)
- Nelfe (negative elongation factor complex member E, Rdbp)
- Polr2l (polymerase (RNA) II (DNA directed) polypeptide L)
- Elob (elongin B)
- Tcea1 (transcription elongation factor A (SII) 1)
- Wsb1 (WD repeat and SOCS box-containing 1)
- Neurl2 (neuralized E3 ubiquitin protein ligase 2)
- Gtf2h4 (general transcription factor II H, polypeptide 4)
- Atg3 (autophagy related 3)
- Asb2 (ankyrin repeat and SOCS box-containing 2)
- Polr2i (polymerase (RNA) II (DNA directed) polypeptide I)
- Polr2e (polymerase (RNA) II (DNA directed) polypeptide E)
- Ercc3 (excision repair cross-complementing rodent repair deficiency, complementation group 3)
- Hif3a (hypoxia inducible factor 3, alpha subunit)
